pituitary adenoma
Homo sapiens, Alliance of Genome Resources disease annotations

A pituitary gland benign neoplasm that derives from glandular epithelial cells.

Identifier: DOID:3829
Synonyms: adenoma of the pituitary gland; pituitary adenomas; pituitary gland adenoma
Parent terms: is a pituitary gland benign neoplasm; is a adenoma
Child terms with annotated genes: pituitary adenoma 5 (1); pituitary adenoma 1 (1); pituitary adenoma 3 (1); functioning pituitary adenoma (12)
Evidence codes: IEA electronic annotation; IEP expression pattern

Associated genes (4):
- AVPR1B (arginine vasopressin receptor 1B): marker, IEP PMID:28692683
- CDKN1B (cyclin dependent kinase inhibitor 1B): implicated via orthology, IEA based on Cdkn1b (Rno)
- GRK2 (G protein-coupled receptor kinase 2): marker, IEP PMID:24169548
- SDHA (succinate dehydrogenase complex flavoprotein subunit A): implicated via orthology, IEA based on SDH1 (Sce)

Further genes annotated to more specific terms (14):
NPY5R, MEN1, MYC, BMP4, CEBPD, CDKN1A, PRL, HPGD, GPR101, CDH23, GNAS, AIP, PTGS2, USP8
